# PMC8185471-mmc6.xlsx-up- And Downregulated genes-Unnamed 1

Organism: Homo sapiens
Source: Enrichr library Rummagene signatures
Set type: gene sets mined from supplementary tables of open-access papers
Resource: https://rummagene.com/

Labelled up (451):
MMP17, UBE2H, PLCB4, EGFL7, RSPO2, GPM6B, LEPROT, MGP, ARHGAP6, VAPA, AGPAT3, MANBA, UGT2B7, AGT, JPH1, CADM3, DDAH1, QSOX1, SESN3, SEMA3E, POSTN, L3MBTL3, WLS, NAA60, ANKH,
TNFSF4, ZNF804B, RALY, DLGAP1, LAMC2, PXK, PROM2, APBA2, MSRB2, ADIPOQ, TTC7B, HS3ST3A1, VLDLR, SLK, NKD1, RFLNA, B3GNT5, SLC2A1, HDAC9, TBX20, MYL12B, DZIP1L, PTCH2, CYTH3, ADAMTS1,
EXT2, TENM4, CHSY3, ROR1, ZNF423, SLC39A8, COL26A1, VPS37D, APLNR, UGT2B17, AMFR, PNRC1, RHOBTB1, RBMS3, CTNND2, PRICKLE1, DDR2, SH3RF1, CFTR, CGNL1, HTRA1, TMPRSS13, ROR2, PKHD1L1, UGT2A3,
FBXL7, UGT2B11, SRP14, LRRN3, EBPL, PCDH7, EFHD2, ARAP2, COL6A1, OSBPL1A, LRFN4, GFRA3, MPDZ, TLL1, SST, PDE11A, CAMK2N1, VSTM5, TNIK, TMCC1, TMEM200A, GABRA2, SIPA1L1, PPIC, ENPP2,
RAMP1, MARCHF5, CACNA1H, LRRN1, FOXP2, OXT, GAREM2, CASP6, GNAI1, EFNB1, CMTM8, TMEM64, SHOX2, CACNA2D3, KLHL29, NRP2, SBK1, CRTC3, PELI2, COL1A2, GTF2IRD1, DES, SSBP3, CRACD, GLTP,
CABCOCO1, SLN, LARGE1, NLGN1, FGF19, UGT2B10, CD99L2, TPD52L1, NRIP1, SDK1, STXBP6, CSRP2, YAP1, RYK, BMP4, PMFBP1, EVL, GEM, CNTN6, GCH1, PARD3B, LAMB1, TMEM178A, RGS1, TRHDE,
PDK4, DOK5, FREM2, PTCH1, SYNDIG1, FLRT2, POU4F1, OCIAD2, TMEM117, USP6NL, PPME1, SMAD7, TNFAIP3, SLC9D1, GALNT13, PID1, RAI14, KCNK1, ATXN7L3B, SAMD4A, PCGF5, RIN3, SGMS2, UGT2B4, CITED2,
PARVA, WNT7A, ARMH4, NSMCE3, NR2F2, TANC2, RNF144B, ASAH1, ADAMTS9, KCMF1, CUL9, FBN2, SEMA3C, GBP1, ADTRP, RAB6B, LRAT, PTN, NEFM, HUNK, TSPAN12, TEK, DNAJC6, LONP2, EGF,
HAAO, SULF1, UTS2R, SYNPO, DNAJC1, PTPN13, RNF152, MPLKIP, ABLIM1, FJX1, PDIA5, FMN2, DUSP6, NUAK1, DSC3, GBP2, SYK, RASSF10, SIMC1, STK39, LRRC32, DACT1, A1BG, PCDHGC3, ESD,
BCAT1, PREX1, SETMAR, RASSF8, TM4SF1, COTL1, NAV2, PCOLCE2, SGMS1, LNX1, RPL22L1, TCF4, KDR, ARL2BP, GLT1D1, SLC22A17, TTC29, PGBD5, KIF13B, COL12A1, ARSB, HENMT1, SRC, CALML5, HTATIP2,
EFNB2, MCHR1, SOCS6, CAPZA2, KCNG1, ETS1, FILIP1L, FZD7, ASPH, MGST2, ABTB2, DENND1A, RGS4, ELAPOR2, COL22A1, LYPD6B, ABO, MEIS2, TLE1, AMN, TCF21, UGT2B15, LOXL4, SHC2, SMAD4,
SPCS3, LIMCH1, DOK6, ACOX2, ANTXR2, C1S, NRP1, LNPK, NEDD9, ALDH1A1, MGMT, TDRP, RBFOX2, PRAG1, ADAMTS6, ACP3, ARHGAP21, SLC40A1, B4GALNT4, TTLL7, GJA1, FGFR2, LOX, OC90, KCTD16,
WNT2, OSBPL10, MAGI3, DYNC1I1, SEL1L3, MYLIP, TCF7L2, MPHOSPH8, CSF1, PAPPA, KCNMA1, RALBP1, MXI1, AQP1, MAB21L2, CHST1, EPB41L3, PTPN20, ZNF880, TMEM263, CCBE1, CDC42EP3, JAK1, BLVRA, ELFN1,
ZFHX3, FAM184B, CLIC5, IGFBPL1, RERE, MID1, SYNGR1, ATP6V1H, EPS8, KIFAP3, ARL4C, PDGFRA, MSRB3, NCKAP5, UGT2B28, FSTL5, UNC5C, ABCC4, GPR137B, OTOGL, TFDP2, IL1R1, PRR5, MERTK, KALRN,
LAMA1, CAST, TP53BP2, PTPRF, GPR161, PON2, APBB1IP, WASL, TTC9, SND1, RAP1GAP, ST3GAL4, FBLN5, GLS, GPM6A, CDK14, MYL12A, TRAF3, SPHK1, GLIS3, IFFO2, EPB41L1, MFGE8, ABCB1, TMEM47,
HAPLN1, UBL3, SORBS2, KCNQ5, GDF6, QRFPR, ITPR1, ONECUT1, PITPNM2, ANKRD13B, ADAMTS12, ROBO1, RELN, FRMD4B, GHR, PLEKHG5, BDH2, SERGEF, CYBRD1, HDDC2, DAB2, FPGS, PITX2, GALNT1, HEG1,
CDK6, EIF1B, CSTPP1, ADGRG6, AFAP1L2, BTG3, JPH3, F13A1, AMOTL1, PDZRN4, QKI, TET3, NPNT, KANK1, TSPAN5, UST, GSDME, MYL1, PDE10A, DOCK7, EHD3, PCSK6, PCDH19, ADAM28, IRAG1,
CNTN1, EGR2, GFRA2, FGF1, USP3, TSHZ1, SLC1A3, IGFBP2, CD164, PDE4A, OTX2, AMPD2, CD24, FST, TRPC4, RGS2, ZBTB7C, TSPAN11, BIRC3, GAS7, GBP3, RUNX1, IL1RAPL1, SYNE1, DACH1,
KLF5

Study: PMC8185471
